Organism: Homo sapiens
Source: ChEA3 tissue library, brain
Content: genes co-expressed with the factor in samples of this tissue

Co-expressed genes (300):
FRK, SULT1B1, ASTN2, FSIP2, FAM228B, TMEM212, ANKRD36C, RPAP2, HTN1, CCDC88A, CFAP69, MIPOL1, XAF1, FAM241A, TIGD1, CHD9, CYSLTR1, ANKRD36, ATP10B, TRAPPC3L, RP11-749H20.3, KCNE4, ADAM32, KYNU, MYLK3,
NXNL2, WDPCP, CLN5, ZNF471, ZNF638, TBC1D8B, FBXO15, ADAMTSL3, ANKRD36B, ZC3H11D, INTU, PARP15, AP002962.1, SFT2D2, ANKRD12, SHISA9, POTEC, ZBTB20, NOPCHAP1, PNISR, CYP3A5, ZSCAN30, BLOC1S6, TCAF2, KPNA5,
TPH2, ARHGAP15, AKR1B15, ODF2L, FCRL5, REXO1L1P, ASB3, SPATA6L, TMEM45A, KLRD1, SPTLC3, EPPIN, ABCC9, TNRC6B, RP11-536C10.3, ATP9B, TMEM182, LDHAL6CP, GADL1, NEMF, SLFN12L, MORC4, MAB21L3, NEDD4, KMT2E,
TECRL, CFLAR, ANKRD36BP2, ORC4, PCDHA4, CCDC66, ZNF292, RASEF, KIAA1328, ARID4A, AL023806.1, HTN3, PGM5P2, RP11-153M7.3, ACSM2A, DPYSL2, RP11-124L9.2, SHPRH, CCDC144A, CEP350, PPP1R9A, TFPI, RDH16, CCDC169, PEAK1,
ABCA9, PPP1R12A, CTD-2554C21.2, REV3L, ALPK1, RP11-526A4.1, PUS7L, UGGT2, PPIP5K2, ACOT11, GRAMD4P3, CCDC122, DELEC1, CCDC171, REL, HLA-DQA1, ZNF37A, CFAP54, OPHN1, ABO, CEP290, EFCAB6, PTEN, ERVW-1, SREK1,
CCDC125, SNTG1, KMT2C, RP1-76C18.1, SLC22A25, AC008072.1, LINC02898, PHIP, ASPA, ADH4, MCTP2, CCDC144BP, RP11-484L7.2, IGFL4, PCM1, PHC3, TEX35, DYNAP, BRD10, VPS13B, TBC1D32, SHC4, ANKRD20A3P, CAPS2, CDC42BPA,
CCDC90B, CCDC144CP, CCDC30, CPLANE1, KANSL1L, FTO, SDCCAG8, POU2AF1, SZT2, RP11-453N18.1, C4BPB, N4BP2L2, CPN2, IQCF3, TPTEP1, JMJD1C, POU5F2, CENPC, LCLAT1, TOGARAM2, PLEKHA5, SOD2, EYS, GBP4, GALR1,
STON2, GOLGB1, KIR3DX1, HELB, RP11-47I22.4, ATRX, MLLT3, BDP1, SYNE2, AHI1, TTC3, PDS5B, HTRA4, SPP2, RBM25, KDM5A, GCC2, DST, DAAM1, CSPP1, MTRFR, ZNF37BP, AP000769.1, AC008565.1, ANKRD10,
FMO5, RP11-307A17.2, ASB4, DNAJC10, RNPC3, PCMTD1, ZMAT1, UBA6, ANKRD20A19P, KCNV1, UBR2, RB1CC1, SEPTIN7, DOCK7, MBD5, ACSM2B, OLA1P3, MAP1B, RP11-455G16.1, OPRM1, JAKMIP2, ABCA6, ANKRD20A1, ANKLE1, GCSAML,
ANKRD20A5P, FNIP1, TTN, KIF27, VNN3P, ARID1B, NAV3, ZNF562, APOL4, SCART1, RGPD5, RUFY2, ZNF451, MPV17L, MYO6, CSNK1A1, VPS13C, ATM, MAN1A2, FER, ZNF670-ZNF695, ZNF286A, KIAA2012, SLC5A1, RIF1,
TCF4, SLC38A6, CA5B, TRIP11, CYB5R4, ANKRD26, XRN1, HSD17B2, DMD, THUMPD1, ARID4B, FRYL, SERPINA10, SBNO1, B4GALNT2, STMN1, DNAH7, DDX6, CSPG4P12, STK3, RP11-568K15.1, ZC3H6, EVI5, SENP7, ZNF518A,
BOD1L1, IL1RAPL1, PTGR3, CTCFL, EIF4E, PTPN4, SOX4, AGO3, TPRXL, SKIL, USP9Y, WHAMMP3, UTS2B, FAM171B, MPDZ, HLTF, EFHC1, ETNK1, ESF1, POLR2J3, DZIP3, MRPL42, TMC2, RABGAP1L, SCN3A

Transcription factor: BAZ2B (bromodomain adjacent to zinc finger domain 2B)
